Disease: Differentiated Thyroid Gland Carcinoma
Species: Homo sapiens
Database: DisGeNET, all sources
UMLS: C1337013
Class: Neoplastic Process

Score 0.1 to 0.3 (17):
- DIRC3 (disrupted in renal carcinoma 3)
- NRG1 (neuregulin 1)
- BRAF (B-Raf proto-oncogene, serine/threonine kinase)
- FOXE1 (forkhead box E1)
- GDF1 (growth differentiation factor 1)
- RET (ret proto-oncogene)
- RNH1 (ribonuclease/angiogenin inhibitor 1)
- SLC5A5 (solute carrier family 5 member 5)
- TG (thyroglobulin)
- TSHR (thyroid stimulating hormone receptor)
- VAV3 (vav guanine nucleotide exchange factor 3)
- PPP1R13L (protein phosphatase 1 regulatory subunit 13 like)
- SMUG1 (single-strand-selective monofunctional uracil-DNA glycosylase 1)
- SHC3 (SHC adaptor protein 3)
- PCNX2 (pecanex 2)
- LINC02454 (long independently transcribed non-coding RNA 2454)
- LOC110806263

Score below 0.1, mostly text-mined (228):
TP53, VEGFA, XRCC1, F9, TAS2R38, PTCH1, TERT, CCDC6, DICER1, SST, NKX2-1, TPO, XRCC3, FOLH1, MAP2K7, VDR, ATM, PTTG1IP, IGF1, IL10, NRAS, PIK3CA, PIK3CB, PIK3CD, PIK3CG,
XRCC2, PAX8, CD274, ZNF395, CALCA, CDKN1C, CDKN2A, CRP, CYP24A1, CYP27B1, EGFR, ELN, FHIT, GTF2I, IGFBP3, KDR, MTHFR, SLC26A4, PPARG, TNF, LPAR2, ADIPOQ, GTF2IRD1, UGT1A1, HT,
NAT2, PARP1, ADRA1A, ADRA2B, GRK2, NR0B1, AIC, ALK, AMFR, APEX1, BRCA1, BRS3, CAV1, CD44, CETP, CST3, CTLA4, CTNNB1, CYP2E1, DIO2, DPP4, TSC22D3, EDNRA, EFNB2, ERBB2,
ERCC4, ERCC5, ERCC6, ETS1, EZH2, FGF2, FGF13, VEGFD, FOXO3, FN1, GGT1, GPI, GPR42, GRK5, GPX3, GSTT1, H2AX, HIF1A, HLA-C, HLA-DOA, ID4, IGF1R, IL6, CXCL8, IL17A,
IL18, IRS1, KRT19, L1CAM, LEP, LGALS1, LGALS3, LOX, NAA10, MCM7, MDK, MDM2, MET, MPZ, MT-CO2, NCAM1, NHS, NME1, ABCB1, PLAU, PMP22, PON1, PTEN, PTGDS, PTGS2,
RAD23B, RAD51, RAD52, RAP1GAP, RELA, RENBP, RFC3, RPA1, S100A9, SDHD, SLC2A1, SPINT1, SSTR4, STAT3, SYT1, TFRC, THRB, TP53BP1, TP73, TWIST1, UGT1A, NR1H2, VHL, YY1, CCV,
CXCR4, TKTL1, FZD4, PDE5A, IRS2, PROM1, HSPB3, PTTG1, IL32, CLOCK, PJA2, CDK2AP2, TXNIP, CXCR6, WDR3, SUB1, RPP14, CHEK2, TBC1D9, LPAR3, PATZ1, SNX5, CNTN6, LAMTOR2, FOXP3,
IL23A, SF3B6, WWOX, TPCN1, CNTN5, UGT1A10, UGT1A8, UGT1A7, UGT1A6, UGT1A4, UGT1A3, CASZ1, NEIL3, LGR4, SEPTIN11, ACKR3, SLURP1, LGR6, GORASP1, DEPTOR, WNK1, TCEAL4, SLC8B1, PDCD1LG2, ARHGAP24,
CEP78, HOPX, MRGPRX3, MRGPRX4, CYP2R1, PIGU, GPR151, OXER1, USF3, SPATA13, GPRC6A, MRGPRX1, WDR62, MALAT1, MIR20A, MIR214, MIR221, MIR222, MIR30A, VN1R17P, GPR166P, GGTLC5P, GGTLC3, GGT2P, GGTLC4P,
MTCO2P12, H3P8, H3P10
